GO term: 5'-3' DNA exonuclease activity
Species: Rattus norvegicus
Database: Gene Ontology annotations
Description: Catalysis of the sequential cleavage of mononucleotides from a free 5' terminus of a DNA molecule.
Identifier: GO:0035312
Synonyms: 5'-3' exodeoxyribonuclease activity
Parent terms: is a 5'-3' exonuclease activity; is a DNA exonuclease activity, producing 5'-phosphomonoesters
Child terms with annotated genes: single-stranded DNA 5'-3' DNA exonuclease activity (3); double-stranded DNA 5'-3' DNA exonuclease activity (1)
Aspect: molecular function
Evidence codes: IBA biological aspect of ancestor; IEA electronic annotation; ISO sequence orthology; ISS sequence or structural similarity

Genes annotated directly (6):
- Dclre1a (DNA cross-link repair 1A): enables, IBA; IEA; ISO
- Dclre1b (DNA cross-link repair 1B): enables, IBA
- Dclre1c (DNA cross-link repair 1C): enables, IBA
- Exo1 (exonuclease 1): enables, IEA; IBA; ISO
- Pld3 (phospholipase D family, member 3): enables, ISS; IEA; ISO
- Pld4 (phospholipase D family, member 4): enables, IEA; ISO

Further genes annotated to more specific terms (2):
Exo5, Mgme1
